Organism: Drosophila melanogaster
Source: Alliance of Genome Resources disease annotations
Evidence codes: IEA electronic annotation

Associated genes (1):
- cher (cheerio): implicated via orthology, IEA based on FLNA (Hsa)

Further genes annotated to more specific terms (2):
Tak1, Takl1

Disease: otopalatodigital syndrome spectrum disorder
A bone development disease characterized by typical facial anomalies and a generalized bone dysplasia with osteodysplastic changes with skeletal dysplasia developing as varying combinations and degrees of undertubulation of the long bones, cortical irregularity and campomelia. Most but not all subtypes are associated with mutations in FLNA on chromosome Xq28.
Identifier: DOID:0111782
Synonyms: fronto-otopalatodigital osteodysplasia; OPD spectrum disorder; OPSD; otopalatodigital spectrum disorder; OTOPALATODIGITAL SYNDROME
Parent terms: is a osteochondrodysplasia; is a Congenital Hand Deformities; is a Craniofacial Abnormalities
Child terms with annotated genes: otopalatodigital syndrome type 1 (1); otopalatodigital syndrome type 2 (1); frontometaphyseal dysplasia (3); Melnick-Needles syndrome (1)
